Organism: Homo sapiens
Source: ChEA3 tissue library, prostate
Content: genes co-expressed with the factor in samples of this tissue

Co-expressed genes (300):
ATXN2L, TICAM1, SLC25A28, PNPLA2, GSK3A, TFE3, NFKB2, MED15, RHBDF2, RELB, CDC42EP1, HGS, RARA, PPARD, TNIP1, TRIP10, RHOG, GRB7, FBRS, CNOT3, PRR14, DUSP5, PPP2R5B, DEDD2, STX5,
MINK1, C11orf68, HAPLN3, SP2, B4GALNT3, UBALD1, ZYX, GGA3, SETD1A, RHBDF1, CSNK1E, LPCAT4, CMIP, ARHGAP27, SLC39A13, TESK1, BCL9L, XXBAC-BPG246D15.9, TNFAIP2, ZNF574, GARIN4, PLD2, SLC8B1, ATG2A, TCIRG1,
ADAM8, TRIM47, PRSS22, UBALD2, FBXL12, MAPKAPK2, RAB11B, RASSF7, MAPK7, PXN, ZNF219, TNFRSF1A, IFFO2, OAF, TJP2, PML, BCAR1, SPNS2, CMTM3, HCG4B, MUS81, MAP3K11, IKBKG, CTDP1, PISD,
UBC, TGFB1, CDC42EP4, RAB15, FRMD8, PROSER2, PHF1, PXDC1, CPSF7, HDAC7, PTPRH, TRPV4, TRIM8, NIBAN2, CD40, R3HDM4, TMEM184B, REXO1, TPCN1, RAB11FIP5, FNDC11, ITPRIP, PPP1R18, INF2, DTX2,
SH3GL1, NR1D1, SEMA4B, IL15RA, PRKD2, GPRC5A, TAP1, DAPK3, HLA-E, C10orf55, EPHA2, RFNG, CLCF1, SIPA1, AMOTL2, SPINDOC, PPP1R15A, SMAD3, BCL3, RIPOR1, ARRDC2, TMEM259, KRT23, MOB2, NR1H2,
VSIR, MAFK, C11orf24, CARD19, KLC2, TMUB2, PLEKHM1, BATF2, RCE1, CCDC120, FOXE1, ZFPL1, KRT19P1, SIRT7, ELF3, MAFG, IQCJ-SCHIP1, EPS8L1, TSPAN4, DUOXA1, WBP2, IER5, NECTIN2, CHMP4B, MED25,
KDM2A, OR2I1, ZNF384, GPR137, DCAF15, HLA-A, LOXL4, FSTL3, SLC75A1, RBM14, HMGA1, SART1, TEAD3, TRADD, ADGRE5, RNF10, ANXA11, CLDN4, SSH3, MDFI, AMN, SMG9, ABTB2, MSLN, SDCBP2,
GDPD3, DPF2, GABRR2, FHIP2B, WFDC2, TYMP, CCDC97, AXIN1, ZFYVE27, NDST2, TAP2, HCG4P11, TJAP1, UNC93B1, CHST15, HCG4P3, TMEM63B, SYVN1, LRP10, NFKBIE, SCAMP2, PPRC1, RARG, EMP3, PCIF1,
CAPN1, KCND1, RP11-432N13.2, IL4R, STARD3, BTN2A1, APOL1, LRRC8A, STRN4, EHD4, CEBPB, PIP4P1, RUSC2, BCL2L2-PABPN1, LSR, MAP3K9, GLIS2, UBE2Z, AKAP17A, VIM, SCGB1A1, AC011513.3, EML3, YPEL3, RP13-104F24.3,
JOSD1, PPAN-P2RY11, IFNGR2, SLC16A5, CDKN1C, CTTN, PI4KAP1, FLII, BAG3, MRTFA, PFKP, ZFP36L1, PATL1, CX3CL1, SIK3, CXCL16, ZNF750, CLPTM1, CD151, DMKN, DRAP1, RIN1, CACNB1, NOB1, FA2H,
ACTN4, PIK3IP1, HLA-H, PPP6R1, PIM1, SRC, PACS1, AIFM2, NPLOC4, HAS3, ACD, ATXN7L3, PLCD3, LAMB3, EEIG1, EZR, DEFB1, PITPNM1, SLC35C1, PI4KAP2, AC234582.2, KRT17P1, POFUT2, ICAM1, HLA-B,
MAP3K8, CWC25, NXF1, CYP24A1, TRIP6, HNRNPUL1, CRTC2, EVPL, KDELR1, SBNO2, FBXL19, ADM, ARAP1, CSF3, APBB1, STING1, MAP2K7, SRF, BRSK1, ELF4, ZNF335, TGM2, CDK18, FHL2, TMEM214

Transcription factor: RELA (RELA proto-oncogene, NF-kB subunit)
